Disease: Multiple epiphyseal dysplasia type 4
Species: Homo sapiens
Database: Orphanet rare diseases and associated genes
Description: Multiple epiphyseal dysplasia type 4 is a multiple epiphyseal dysplasia with a late-childhood onset, characterized by joint pain involving hips, knees, wrists, and fingers with occasional limitation of joint movements, deformity of hands, feet, and knees (club foot, clinodactyly, brachydactyly), scoliosis and slightly reduced adult height. Radiographs display flat epiphyses with early arthritis of the hip, and double-layered patella. Multiple epiphyseal dysplasia type 4 follows an autosomal recessive mode of transmission. The disease is allelic to diastrophic dwarfism, atelosteogenesis type 2 and achondrogenesis type 1B with whom it forms a clinical continuum.
Identifier: ORPHA:93307
Parent terms: is a Multiple epiphyseal dysplasia; is a Sulfation-related bone disorder

Associated genes (1):
- SLC26A2 (solute carrier family 26 member 2): disease-causing germline mutation(s), PMID:20301483
